# BODY MASS INDEX AND SYSTOLIC BP (BIVARIATE ANALYSIS)

Organism: Homo sapiens
Source: Enrichr library GWAS Catalog 2025
Set type: genes mapped to variants associated with a trait
Resource: https://www.ebi.ac.uk/gwas

Genes (9):
- ADGRB3 (adhesion G protein-coupled receptor B3)
- AKR1B15 (aldo-keto reductase family 1 member B15)
- CELA3A (chymotrypsin like elastase 3A)
- KEAP1 (kelch like ECH associated protein 1)
- KIF21B (kinesin family member 21B)
- PHOSPHO1 (phosphoethanolamine/phosphocholine phosphatase 1)
- SAYSD1 (SAYSVFN motif domain containing 1)
- TMEM196 (transmembrane protein 196)
- TPRA1 (transmembrane protein adipocyte associated 1)
